GO term: mitotic recombination
Species: Homo sapiens
Database: Gene Ontology annotations
Description: The exchange, reciprocal or nonreciprocal, of genetic material between one DNA molecule and a homologous DNA region that occurs during mitotic cell cycles.
Identifier: GO:0006312
Parent terms: is a DNA recombination
Child terms with annotated genes: telomere maintenance via recombination (14); resolution of mitotic recombination intermediates (4)
Aspect: biological process
Evidence codes: IBA biological aspect of ancestor; IMP mutant phenotype; TAS traceable author statement

Genes annotated directly (2):
- ERCC1 (ERCC excision repair 1, endonuclease non-catalytic subunit): involved in, IMP PMID:8811092; IBA
- RAD51 (RAD51 recombinase): involved in, TAS PMID:8358431; IBA

Genes annotated directly: involved in, IBA (5):
DMC1, ERCC4, MSH2, MSH3, RAD52

Further genes annotated to more specific terms (14):
- BRCA2 (BRCA2 DNA repair associated)
- EME1 (essential meiotic structure-specific endonuclease 1)
- GEN1 (GEN1 structure-specific endonuclease)
- MUS81 (MUS81 structure-specific endonuclease subunit)
- NSMCE2 (NSE2 SUMO ligase component of SMC5/6 complex)
- RAD50 (RAD50 double strand break repair protein)
- RAD51C (RAD51 paralog C)
- RAD51D (RAD51 paralog D)
- SMC5 (structural maintenance of chromosomes 5)
- SMC6 (structural maintenance of chromosomes 6)
- TEP1 (telomerase associated protein 1)
- TERT (telomerase reverse transcriptase)
- XRCC1 (X-ray repair cross complementing 1)
- XRCC3 (X-ray repair cross complementing 3)
